# decreased eyelid cilium number

Organism: Mus musculus
Source: Mouse Genome Informatics, Mammalian Phenotype annotations of single-gene genotypes

reduction in the number of the hairs that grow at the edge of the upper or lower eyelid

Genes whose perturbation gives this phenotype (2):
- ap (alopecia periodica): ap/ap
- Edaradd (EDAR associated via death domain): Edaradd<cr>/Edaradd<cr> PMID:24539712

Identifier: MP:0013897
Synonyms: decreased eyelash number; decreased eyelid cilia number; decreased lash number
Parent terms: is a abnormal eyelid cilium number
